Organism: Danio rerio
Source: Alliance of Genome Resources disease annotations
Evidence codes: IEA electronic annotation

Associated genes (2):
- gyg1a (glycogenin 1a): implicated via orthology, IEA based on GYG1 (Hsa), Gyg1 (Mmu)
- gyg1b (glycogenin 1b): implicated via orthology, IEA based on GYG1 (Hsa), Gyg1 (Mmu)

Disease: glycogen storage disease XV
A glycogen storage disease characterized by muscle weakness and cardiac abnormalities caused and has material basis in mutation in the GYG1 gene that encodes glycogenin-1.
Identifier: DOID:0050579
Synonyms: glycogenin deficiency; glycogen storage disease 15; glycogen storage disease type XV; glycogen storage disease with severe cardiomyopathy due to glycogenin deficiency; GSD15; GSD XV
Parent terms: is a autosomal recessive disease; is a glycogen storage disease
